LINC00305 (Homo sapiens): relations recorded in curated interaction databases

LINC00305 interacts with RBBP6 (BioGRID/HPRD) [PMID 18851979].